microRNA set: positive regulation of angiogenesis (GO:0045766)
Species: Rattus norvegicus
Database: miEAA, GO Annotations indirect mature

microRNAs (35):
- rno-let-7a-5p
- rno-let-7d-3p
- rno-let-7d-5p
- rno-let-7e-5p
- rno-miR-1-3p
- rno-miR-124-3p
- rno-miR-125a-5p
- rno-miR-132-3p
- rno-miR-133b-5p
- rno-miR-138-5p
- rno-miR-140-5p
- rno-miR-150-5p
- rno-miR-17-5p
- rno-miR-200a-3p
- rno-miR-203a-3p
- rno-miR-206-3p
- rno-miR-208a-3p
- rno-miR-208b-3p
- rno-miR-290
- rno-miR-29a-3p
- rno-miR-29b-1-5p
- rno-miR-29b-3p
- rno-miR-30c-1-3p
- rno-miR-31a-5p
- rno-miR-338-3p
- rno-miR-34a-5p
- rno-miR-384-5p
- rno-miR-433-3p
- rno-miR-494-3p
- rno-miR-664-3p
- rno-miR-7a-5p
- rno-miR-7b
- rno-miR-93-5p
- rno-miR-98-5p
- rno-miR-9a-5p
